REG3G (Homo sapiens): relations recorded in curated interaction databases

REG3G interacts with OR2C1 (BioGRID) [PMID 33961781]; TRIM25 (BioGRID) [PMID 29117863].